EN
Homo sapiens, Harmonizome dataset CCLE Cell Line Gene Mutation Profiles

Set type: cell line
Association: gene-cell line associations by mutation of gene in cell line
Measurement: gene mutation by hybrid capture sequencing

Genes (558):
FER, PICALM, MLLT3, VEGFC, DGKB, MAP4K5, PAXIP1, TSC2, ADGRG4, FOXO4, BCL10, UBE3B, CHN1, BRD2, MAML3, CHEK2, EPHA4, ALPK3, ZNF608, MRTFA, CHRNA5, PSEN2, PREX2, MAML2, PORCN,
BICRA, PAK1, CIT, RUNX2, TSC1, ROCK1, EPHB4, CLTCL1, VAV1, IDH1, TSSK1B, MALT1, PTPN1, PAX3, PRKAR1A, ILK, MYO3A, RPS6KB1, TCERG1L, RET, DNAH8, TLE1, PLK2, UBR5, VPS13B,
PPARA, OMD, TAF1, TNIK, CSPG4, PHF3, ADAM12, CHD1, CRTC1, PI4KA, EGFR, BMX, KAT6B, NEK11, RCBTB2, DAPK1, DYRK1A, MARK1, MLKL, KIT, ITGB6, RSKR, PGR, ADAMTS18, DCLK2,
TLK2, AKAP12, CRYBG1, MAP3K7, PASK, HIPK1, PRKDC, EPHA8, NPM1, FBXW7, LMO2, HDAC6, RASGRF1, PPP3R1, ITPR2, MECOM, MAP3K14, TAOK2, ELAVL1, FBN2, PPARG, TNNI3K, ACVR1C, BUB1, OBSCN,
FASLG, CTTN, SMAD2, ASPH, PRAG1, TXK, CHD9, TNRC6B, SETDB1, CLK1, CDC42BPA, PRKCA, XPO5, TENM1, BRCA2, SULF1, TRIM37, TET1, CYP2B6, GAS7, RBL1, MAP3K12, NR1H2, CASP8, F8,
ITIH6, ADAM28, MAST2, BLM, CAD, ARHGEF10, UHMK1, MAP3K21, RIPK1, CNTN6, PKN2, NAV3, NCOA2, CCNB1, PXN, FLNB, RPL22, PRKCH, TRIM24, ATRX, APC, NRK, PLD1, RUNX1T1, FMO4,
EPS15, BMPR2, HIPK2, PLK3, CLTC, PDIK1L, NIPBL, CHL1, ERCC5, CDK10, RARB, TRAF2, VEGFD, KDSR, TMEM123, PTCH1, ABCA3, GAB1, ATP8B1, GLI1, CYP1B1, RECQL4, RASA1, UNC13C, MLLT10,
N4BP2, RAD50, FGFR2, PTK2, CCR5, BCL9, TOP2A, MAPK4, MAPKAPK2, LMTK1, MAP3K1, MINK1, MARK3, TRIO, MGA, FES, HSP90AA1, MYH1, IGFBP5, TBCK, PAK5, FBN1, LRP1, DYRK3, AKAP4,
ULK2, ARID1A, TPO, MTUS2, RGL4, NOS3, AMHR2, PRKG1, MAST4, INPP5D, BMP4, XPA, NF1, ARHGAP29, HAPLN1, KDM5A, FH, RBBP8, POMK, ABCC4, ABL2, CPNE5, HDLBP, CTNNA2, CCNB1IP1,
ROBO1, AFF3, IL1R2, PLK4, RHOH, STRADB, MTCP1, HNF1B, CEP43, PNCK, DLL1, CDX2, RBM15, LIFR, STAT5B, PRAME, CACNA1F, STK17B, STAT1, ITGA7, GLG1, TRPS1, RPS6KA5, SUZ12, ADAM22,
TNFAIP3, CDC73, TRPM7, MAP2K4, THRAP3, GUCY2C, CDKL5, XIAP, CIITA, AURKA, SPEN, EWSR1, PTPRC, HIF1A, MAP4K2, STK40, RIMS2, NBN, SULF2, CDKN2C, CDK9, FGFR1, FANCI, STAC2, CAMK1G,
ABI1, CNTRL, CYLD, NUP214, NFKBIA, FLCN, IKBKE, SMC2, HSPA4, RAP1GDS1, FANCM, NPR1, KALRN, DOCK3, MSH5, TAF1L, COL3A1, ERCC6, KMT2A, KIAA1549, PSKH2, RPS6KA1, FLI1, MET, TRRAP,
HNRNPH1, CLK2, POLG, SIK1, AMER1, BCR, MCF2, MSI2, DFFB, GPC3, ATR, RRM2, PDK4, GRAMD1B, JAK1, DACH1, TAB1, EDNRB, PRKCG, PRKCZ, TAB2, FNBP1, TET2, LRRK2, MED13L,
CILK1, MAP3K5, IRAK3, NLK, MAPK8, RAG1, HERC2, CSNK2A2, TFRC, BIRC6, ETV1, ITPR1, TESK2, FANCL, EIF2AK3, SCYL3, MYH11, PPP3R2, NEK9, DSTYK, ROS1, NEK1, MCM3AP, LMNB2, TPR,
ARFGEF1, APBB1IP, HDAC2, SMAD7, FOXP1, NOS2, HOXD10, FCRL4, URB2, DST, CSNK1A1, CNTN5, CHD8, CSNK1G3, TUFT1, FLNA, TLK1, SCYL2, NUP133, PIKFYVE, CACNB2, CDK11B, NTRK1, ELF4, TTBK2,
PHIP, PIK3C2A, CHD5, CDK2, TTK, TGS1, LDHA, SHH, SMG1, EPO, JARID2, PRKCI, PRKAA2, RAD21, GLI3, HSP90B1, SPTAN1, RALBP1, AKAP9, PRKCB, NR3C1, ADGRB3, P4HB, LAMA1, PIK3CB,
CASK, LPP, FANCA, TGFBR2, DDIT3, TNK2, ZNF521, ADAM29, PARP1, CDKL3, EP300, HNF1A, TBK1, KTN1, FLT3, SIK3, NFIA, TLR7, DBN1, NTSR1, DYRK4, DVL1, ATIC, PCM1, NOTCH4,
ITGA10, MAPK7, CYP17A1, TEC, CUBN, LRRC7, CFI, RASA3, MAP3K4, KPNA5, STK32C, AGAP2, KMT2C, INSR, MSH3, NUAK2, TG, NEK6, NSD3, FANCD2, TAOK1, POU5F1, SH3GL1, CASP4, HOXC11,
NPAT, JAK2, MTOR, MYH10, CSNK1A1L, CXCR4, CSMD3, YES1, CYP27B1, RBPJ, IL21R, FN1, PPP3CA, MARK4, SNX19, PKN3, DICER1, LGR5, ADAMTS20, MAMDC4, ZMYM2, MYT1, ALPK1, BIRC2, HORMAD1,
OXSR1, PDK1, NRBP1, MN1, ADAMTSL3, PIK3R1, RANBP9, HGF, ZAP70, NUTM1, PIK3CA, PRKD3, PAPPA, NPR2, SP110, DIP2C, PMS2, NUP210, TP73, MAP2K1, GRIA3, TRIP11, SORL1, WNK2, EDN1,
BRD3, EIF4A1, COL1A1, PHOX2B, AAK1, SLC14A1, BCL11A, OR2L13, IGF1R, PAX5, SERPINB1, TACC3, TTN, CDK5, SACS, EPHA5, FZD1, PTPRD, CXCL9, PAK4, ACVR1B, VRK2, GPHN, MELK, PIK3C2G,
PCDH15, VCPIP1, PTGS2, FLT4, NCAM1, TIE1, SLC6A8, LRP1B, GAK, MMP8, MSH6, MYLK, APAF1, ACVRL1, ADAMTS2, BLNK, SUFU, ITK, CREBBP, AKAP6, PPARGC1A, TRIM28, TOPBP1, STAT3, LATS2,
KRAS, CAMKK2, TFE3, FLNC, RAD51, PTEN, ZNF423, NCOA3
